Organism: Homo sapiens
Source: Harmonizome dataset Reactome Pathways
Set type: pathway
Association: protein-pathway associations from curated pathways
Measurement: association by literature curation

Genes (18):
- AK1 (adenylate kinase 1)
- AK2 (adenylate kinase 2)
- AK5 (adenylate kinase 5)
- CMPK1 (cytidine/uridine monophosphate kinase 1)
- CTPS1 (CTP synthase 1)
- CTPS2 (CTP synthase 2)
- DTYMK (deoxythymidylate kinase)
- GLRX (glutaredoxin)
- GSR (glutathione-disulfide reductase)
- GUK1 (guanylate kinase 1)
- NME1 (NME/NM23 nucleoside diphosphate kinase 1)
- NME2 (NME/NM23 nucleoside diphosphate kinase 2)
- NME4 (NME/NM23 nucleoside diphosphate kinase 4)
- RRM1 (ribonucleotide reductase catalytic subunit M1)
- RRM2 (ribonucleotide reductase regulatory subunit M2)
- RRM2B (ribonucleotide reductase regulatory TP53 inducible subunit M2B)
- TXN (thioredoxin)
- TXNRD1 (thioredoxin reductase 1)

Set: Synthesis and interconversion of nucleotide di- and triphosphates
Link: http://www.reactome.org/PathwayBrowser/#/R-HSA-499943
